Organism: Drosophila melanogaster
Source: Alliance of Genome Resources curated wild-type expression

Genes expressed here (29):
- aop (anterior open): (third instar larval stage, in situ reporter) PMID:22038743
- arm (armadillo): (wandering third instar larval stage, immunohistochemistry) PMID:24142104
- ase (asense): (third instar larval stage, immunohistochemistry) PMID:10660675
- ato (atonal): (pupal stage P7, in situ reporter) PMID:24571981; (prepupal stage P4(i), in situ reporter) PMID:24571981; 14 more
- cno (canoe): (larval stage, immunohistochemistry) PMID:23970418
- CycE (Cyclin E): (larval stage, immunohistochemistry) PMID:7588070
- dally (division abnormally delayed): (third instar larval stage, RNA in situ) PMID:8582281; (third instar larval stage, in situ reporter) PMID:8582281
- dap (dacapo): (third instar larval stage, RNA in situ) PMID:10660675; (third instar larval stage, RNA in situ) PMID:11850176
- Delta (delta): (second instar larval stage, immunohistochemistry) PMID:21146517; (early third instar larval stage, immunohistochemistry) PMID:21146517; 2 more
- dpn (deadpan): (third instar larval stage, immunohistochemistry) PMID:10660675
- E(spl)m8-HLH (Enhancer of split m8, helix-loop-helix): (late third instar larval stage, in situ reporter) PMID:21146517; (early third instar larval stage, in situ reporter) PMID:21146517; 1 more
- E(spl)mgamma-HLH (Enhancer of split mgamma, helix-loop-helix): (third instar larval stage, in situ reporter) PMID:22038743
- Egfr (Epidermal growth factor receptor): (third instar larval stage, RNA in situ) PMID:1674921
- Hey (Hairy/E(spl)-related with YRPW motif): (third instar larval stage, immunohistochemistry) PMID:20040486
- l(3)mbt (lethal (3) malignant brain tumor): (third instar larval stage, RNA in situ) PMID:8555106
- mars (mars): (third instar larval stage, RNA in situ) PMID:15261830
- N (Notch): (early third instar larval stage, immunohistochemistry) PMID:21146517; (second instar larval stage, immunohistochemistry) PMID:21146517; 1 more
- neur (neuralized): (wandering third instar larval stage, RNA in situ) PMID:1717258
- Nop56 (Nop56): (third instar larval stage, immunohistochemistry) PMID:24077308
- Patj (patj): (third instar larval stage, immunohistochemistry) PMID:22038743
- Pura (Puratrophin-1-like): (third instar larval stage, RNA in situ) PMID:24077308
- Rab11 (Rab11): (third instar larval stage, immunohistochemistry) PMID:19039786
- robo1 (roundabout 1): (wandering third instar larval stage, immunohistochemistry) PMID:15525663
- robo2 (roundabout 2): (wandering third instar larval stage, immunohistochemistry) PMID:15525663
- sca (scabrous): (third instar larval stage, in situ reporter) PMID:15525663
- SoxN (SoxNeuro): (third instar larval stage, immunohistochemistry) PMID:11731252
- trn (tartan): (third instar larval stage, RNA in situ) PMID:8253267
- twit (target of wit): (third instar larval stage, RNA in situ) PMID:22467519
- wor (worniu): (third instar larval stage, in situ reporter) PMID:18171686

Further genes annotated to more specific terms (14):
acj6, Apc2, bi, brk, clu, D, dlg1, dpp, esg, Fas3, l(1)sc, robo3, shg, tll

Structure: larval inner optic anlage
A ribbon-like layer of neuroepithelial cells (and later of proliferating neuroblasts) in the larval optic lobe that gives rise to the adult inner medulla, lobula and lobula plate neurons. In early larval stages it is composed of neuroepithelial cells that divide symmetrically. In the early second instar it becomes U shaped, with the opening of the U pointing in a dorso-caudal direction. It becomes distinguished from the outer optic anlage during the second half of the first instar period (Meinertzhagen and Hanson, 1993). In the third instar, neuroepithelial cells in the medial region give rise to neuroblasts that divide asymmetrically to generate the adult optic lobe neurons.
Identifier: FBbt:00001951
Synonyms: embryonic/larval inner optic anlage; IOA
Parent terms: is a larval optic anlage
Child terms with annotated genes: inner optic anlage dorsal proliferation zone (1); inner optic anlage lateral proliferation zone (20); inner optic anlage neuroblast (1)
